# traversing start control point of mitotic cell cycle

Organism: Candidozyma auris
Source: Gene Ontology annotations
Aspect: biological process
Evidence codes: IEA electronic annotation

A cell cycle process by which a cell commits to entering S phase via a positive feedback mechanism between the regulation of transcription and G1 CDK activity.

Genes annotated directly (2):
- B9J08_000074: acts upstream of or within, IEA
- B9J08_003376: acts upstream of or within, IEA

Identifier: GO:0007089
Parent terms: is a positive regulation of G1/S transition of mitotic cell cycle
